GO term: hydrolase activity, acting on carbon-nitrogen (but not peptide) bonds, in linear amides
Species: Xenopus laevis
Database: Gene Ontology annotations
Description: Catalysis of the hydrolysis of any non-peptide carbon-nitrogen bond in a linear amide.
Identifier: GO:0016811
Parent terms: is a hydrolase activity, acting on carbon-nitrogen (but not peptide) bonds
Child terms with annotated genes: peptide-N4-(N-acetyl-beta-glucosaminyl)asparagine amidase activity (2); N-acetylglucosaminylphosphatidylinositol deacetylase activity (1); beta-ureidopropionase activity (1); N4-(beta-N-acetylglucosaminyl)-L-asparaginase activity (1); amidase activity (2); aminoacylase activity (3); arylformamidase activity (1); glutaminase activity (5); N-acetylglucosamine-6-phosphate deacetylase activity (1); N-acetylmuramoyl-L-alanine amidase activity (2); N-acylsphingosine amidohydrolase activity (9); fatty acid amide hydrolase activity (6); aspartoacylase activity (1); protein-malonyllysine demalonylase activity (2); protein deglycase activity (2); peptide deformylase activity (1); biotinidase activity (1); omega-amidase activity (1); protein-glutamine glutaminase activity (2); protein-N-terminal glutamine amidohydrolase activity (1); deaminated glutathione amidase activity (1); histone deacetylase activity, hydrolytic mechanism (15); protein decrotonylase activity (4); protein de-2-hydroxyisobutyrylase activity (1); protein asparagine deamidase activity (4)
Aspect: molecular function
Evidence codes: IEA electronic annotation

Genes annotated directly: enables, IEA (7):
- nit2.S (nitrilase family member 2 S homeolog)
- aspa.L (aspartoacylase L homeolog)
- acy3.L (aminoacylase 3 L homeolog)
- ntaq1.S (N-terminal glutamine amidase 1 S homeolog)
- nit1.S (nitrilase 1 S homeolog)
- btd.L (biotinidase L homeolog)
- pm20d1.L (peptidase M20 domain containing 1 L homeolog)

Further genes annotated to more specific terms (55):
- faah.S (fatty acid amide hydrolase, gene 1 S homeolog)
- faah.2.S (fatty acid amide hydrolase, gene 2 S homeolog)
- sirt5.S (sirtuin 5 S homeolog)
- park7.S (parkinson protein 7 S homeolog)
- hdac1.S (histone deacetylase 1 S homeolog)
- asah2.L (N-acylsphingosine amidohydrolase (non-lysosomal ceramidase) 2 L homeolog)
- acer1.L (alkaline ceramidase 1 L homeolog)
- cad.L (carbamoyl-phosphate synthetase 2, aspartate transcarbamylase, and dihydroorotase L homeolog)
- pdf.S (peptide deformylase, mitochondrial S homeolog)
- ngly1.S (N-glycanase 1 S homeolog)
- gls2.L (glutaminase 2 L homeolog)
- acer2.S (alkaline ceramidase 2 S homeolog)
- hdac5.L (histone deacetylase 5 L homeolog)
- acer3.S (alkaline ceramidase 3 S homeolog)
- pigl.L (phosphatidylinositol glycan anchor biosynthesis class L L homeolog)
- acy1.2.L (aminoacylase 1, gene 2 L homeolog)
- hdac6.L (histone deacetylase 6 L homeolog)
- acer2.L (alkaline ceramidase 2 L homeolog)
- pglyrp2.L (peptidoglycan recognition protein 2 L homeolog)
- gls.S (glutaminase S homeolog)
- pglyrp1.S (peptidoglycan recognition protein 1 S homeolog)
- naaal.L (Putative ortholog of asahl protein, 1 of 2 L homeolog)
- hdac7.L (histone deacetylase 7 L homeolog)
- aspg.L (asparaginase L homeolog)
- upb1.S (ureidopropionase, beta S homeolog)
- hdac5.S (histone deacetylase 5 S homeolog)
- hdac2.L (histone deacetylase 2 L homeolog)
- naaa.L (N-acylethanolamine acid amidase L homeolog)
- hdac4.L (histone deacetylase 4 L homeolog)
- hdac3.S (histone deacetylase 3 S homeolog)
- hdac9.S (histone deacetylase 9 S homeolog)
- faah.3.L (fatty acid amide hydrolase, gene 3 L homeolog)
- tgm2.S (transglutaminase 2 S homeolog)
- ctps1.L (CTP synthase 1 L homeolog)
- ntan1.L (N-terminal asparagine amidase L homeolog)
- ctps1.S (CTP synthase 1 S homeolog)
- asah1.L (N-acylsphingosine amidohydrolase (acid ceramidase) 1 L homeolog)
- asrgl1.L (asparaginase like 1 L homeolog)
- acer3.L (alkaline ceramidase 3 L homeolog)
- hdac8.L (histone deacetylase 8 L homeolog)
- park7.L (parkinson protein 7 L homeolog)
- hdac1.L (histone deacetylase 1 L homeolog)
- acy1.S (aminoacylase 1, gene 1 S homeolog)
- sirt5.L (sirtuin 5 L homeolog)
- hdac4.S (histone deacetylase 4 S homeolog)
- afmid.L (arylformamidase L homeolog)
- nadsyn1.L (NAD synthetase 1 L homeolog)
- aga.L (aspartylglucosaminidase L homeolog)
- tgm2.L (transglutaminase 2 L homeolog)
- hdac2.S (histone deacetylase 2 S homeolog)
- gls.L (glutaminase L homeolog)
- hdac9.L (histone deacetylase 9 L homeolog)
- ngly1.L (N-glycanase 1 L homeolog)
- hdac7.S (histone deacetylase 7 S homeolog)
- amdhd2.L (amidohydrolase domain containing 2 L homeolog)
